# alanine:sodium symporter activity

Organism: Bos taurus
Source: Gene Ontology annotations
Aspect: molecular function
Evidence codes: ISS sequence or structural similarity

Enables the transfer of a solute or solutes from one side of a membrane to the other according to the reaction: alanine(out) + Na+(out) = alanine(in) + Na+(in).

Genes annotated directly (3):
- SLC6A17 (solute carrier family 6 member 17): enables, ISS
- SLC38A2 (solute carrier family 38 member 2): enables, ISS
- SLC6A15 (solute carrier family 6 member 15): enables, ISS

Further genes annotated to more specific terms (1):
- SLC38A7 (solute carrier family 38 member 7)

Identifier: GO:0015655
Synonyms: sodium:alanine symporter activity
Parent terms: is a amino acid:sodium symporter activity; is a organic acid:sodium symporter activity; is a alanine transmembrane transporter activity
Child terms with annotated genes: L-asparagine:sodium symporter activity (3); L-glutamine:sodium symporter activity (1)
